# distal arthrogryposis type 7

Organism: Danio rerio
Source: Alliance of Genome Resources disease annotations
Evidence codes: IEA electronic annotation

A distal arthrogryposis characterized by inability to open the mouth fully and pseudocamptodactyly that has material basis in heterozygous mutation in the MYH8 gene on chromosome 17p13.1.

Associated genes (5):
- myhb (myosin, heavy chain b): implicated via orthology, IEA based on MYH8 (Hsa)
- myhc4 (myosin heavy chain 4): implicated via orthology, IEA based on MYH8 (Hsa)
- myhz1.1 (myosin, heavy polypeptide 1.1, skeletal muscle): implicated via orthology, IEA based on MYH8 (Hsa)
- myhz1.2 (myosin, heavy polypeptide 1.2, skeletal muscle): implicated via orthology, IEA based on MYH8 (Hsa)
- myhz1.3 (myosin, heavy polypeptide 1.3, skeletal muscle): implicated via orthology, IEA based on MYH8 (Hsa)

Identifier: DOID:0111603
Synonyms: DA7; Dutch-Kentucky syndrome; Hecht-Beals syndrome; Hecht Syndrome; inability to completely open mouth and short finger-flexor tendons; trismus-pseudocamptodactyly
Parent terms: is a distal arthrogryposis; is a autosomal dominant disease; is a syndrome; is a Trismus; is a Multiple Abnormalities
